Organism: Sus scrofa
Source: Gene Ontology annotations
Aspect: biological process
Evidence codes: IEA electronic annotation

Genes annotated directly (1):
- SIX4 (SIX homeobox 4): involved in, IEA

GO term: olfactory placode formation
The formation of a thickening of the neural ectoderm in the head region of the vertebrate embryo which develops into the olfactory region of the nasal cavity.
Identifier: GO:0030910
Parent terms: is a ectodermal placode formation; part of nose development; part of olfactory placode morphogenesis
